# response to muscle stretch

Organism: Sus scrofa
Source: Gene Ontology annotations
Aspect: biological process
Evidence codes: IEA electronic annotation

Any process that results in a change in state or activity of a cell or an organism (in terms of movement, secretion, enzyme production, gene expression, etc.) as a result of a myofibril being extended beyond its slack length.

Genes annotated directly (3):
- RYR2 (ryanodine receptor 2): involved in, IEA
- SLC8A1 (solute carrier family 8 member A1): involved in, IEA
- SLC9A1 (solute carrier family 9 member A1): involved in, IEA

Further genes annotated to more specific terms (2):
CAV3, CSRP3

Identifier: GO:0035994
Parent terms: is a response to mechanical stimulus
Child terms with annotated genes: detection of muscle stretch (2)
